Organism: Mus musculus (genes given as human orthologs)
Source: Harmonizome dataset MPO Gene-Phenotype Associations
Set type: phenotype
Association: gene-phenotype associations from phenotyping studies of knockout mice
Measurement: association by various assays depending on phenotype

Genes (8):
MMP14, HES1, THBS1, CRH, CBY1, LIPA, CRB3, HIKESHI

Set: abnormal clara cell morphology
any structural anomaly of the rounded, club-shaped, nonciliated cell protruding between ciliated cells in bronchiolar epithelium, believed to be secretory in function (Mammalian Phenotype Ontology, MP_0010809)
Link: http://www.informatics.jax.org/searches/Phat.cgi?id=MP:0010809
